# SNU478

Organism: Homo sapiens
Source: Harmonizome dataset CCLE Cell Line Gene Mutation Profiles
Set type: cell line
Association: gene-cell line associations by mutation of gene in cell line
Measurement: gene mutation by hybrid capture sequencing

cell line derived from biliary_tract (Cancer Cell Line Encyclopedia)

Genes (81):
AAK1 ADAM28 ADCK1 ADGRG4 AKAP6 ALPK1 ALPK2 AMHR2 APBB1IP ARHGEF10 ASPH AURKC BLM BRSK2 CACNB2 CDH1 CDK11B CEP43 CLTCL1 DACH1 EIF3A EIF4A1 EPHB3 ETV1 FANCM
FLI1 FMN2 FN1 GRIA3 GUCY2C HIF1A HIPK1 ILK ITPR2 KAT6B KDM5A KLK7 LRP1B MAF MAP3K1 MAP3K14 MAP3K5 MSI2 MYB MYLK MYO3A NCAM1 NEK3 NFKBIA NIN
NPAP1 NPR1 NPRL2 NR1H2 NSD1 NSD2 OBSCN PAX3 PIK3C2A PIK3C2G PIP4K2C PMS1 PRKCA PRKDC RAPGEF2 RARB RASGRF1 RPS6KA5 RPS6KB2 SEMA5B SSU72 STK31 TGS1 TLK1 TP53
TRIB3 TRIM33 TTN VEGFC WNK1 ZAP70
